# Noonan syndrome 13

Organism: Homo sapiens
Source: Alliance of Genome Resources disease annotations
Evidence codes: IAGP association of genotype and phenotype

A Noonan syndrome characterized by developmental delay, variably impaired intellectual development, reduced postnatal growth, and craniofacial anomalies that has material basis in heterozygous mutation in the MAPK1 gene on chromosome 22q11.22, where the mutation enhances phosphorylation of the kinase.

Associated genes (1):
- MAPK1 (mitogen-activated protein kinase 1): implicated, IAGP

Identifier: DOID:0112161
Synonyms: MAPK1-RELATED CONDITION; NS13
Parent terms: is a autosomal dominant disease; is a Noonan syndrome
